Organism: Saccharomyces cerevisiae S288C
Source: Saccharomyces Genome Database phenotype annotations (part 2 of 2)

Genes whose perturbation gives this phenotype, continued:
- PDR5: overexpression, classical genetics PMID:8307980; activation, classical genetics PMID:31294884; reduction of function, classical genetics PMID:31757931
- PET20 (Pet20p): unspecified, large-scale survey PMID:23416056
- PET494: unspecified, large-scale survey PMID:23416056
- PET8: unspecified, large-scale survey PMID:23416056
- PEX1: null, systematic mutation set PMID:21179023
- PEX21: unspecified, large-scale survey PMID:23416056
- PEX32: unspecified, large-scale survey PMID:23416056
- PEX6: null, systematic mutation set PMID:21179023
- PEX8: unspecified, large-scale survey PMID:23416056
- PFS1: unspecified, large-scale survey PMID:23416056
- PGI1: unspecified, large-scale survey PMID:23416056
- PHB1: unspecified, large-scale survey PMID:23416056
- PHO81: unspecified, large-scale survey PMID:23416056
- PHO90: null, systematic mutation set PMID:21179023
- PHR1: unspecified, large-scale survey PMID:23416056
- PIL1: null, systematic mutation set PMID:21179023
- PIM1: unspecified, large-scale survey PMID:23416056
- PIR3: unspecified, large-scale survey PMID:23416056
- PIS1: unspecified, large-scale survey PMID:23416056
- PKR1: null, systematic mutation set PMID:21179023
- PLC1: unspecified, large-scale survey PMID:23416056
- PMP3: null, systematic mutation set PMID:21179023
- PMR1: null, systematic mutation set PMID:21179023
- PMT2: null, systematic mutation set PMID:21179023
- PNC1: unspecified, large-scale survey PMID:23416056
- POG1: unspecified, large-scale survey PMID:23416056
- POL32: null, systematic mutation set PMID:21179023
- POM34: unspecified, large-scale survey PMID:23416056
- POP5: unspecified, large-scale survey PMID:23416056
- POP7: unspecified, large-scale survey PMID:23416056
- PPA2: unspecified, large-scale survey PMID:23416056
- PPH22: null, systematic mutation set PMID:21179023
- PPQ1: unspecified, large-scale survey PMID:23416056
- PRE1: conditional, classical genetics PMID:9398670
- PRE2: reduction of function, classical genetics PMID:9398670; unspecified, large-scale survey PMID:23416056
- PRE3: unspecified, classical genetics PMID:9398670
- PRE4: conditional, classical genetics PMID:9398670
- PRE9: null, systematic mutation set PMID:21179023
- PRI2: unspecified, large-scale survey PMID:23416056
- PRK1 (serine/threonine protein kinase PRK1): null, systematic mutation set PMID:21179023
- PRM4: unspecified, large-scale survey PMID:23416056
- PRM9: unspecified, large-scale survey PMID:23416056
- PRP3: unspecified, large-scale survey PMID:23416056
- PRP38: unspecified, large-scale survey PMID:23416056
- PRR1 (serine/threonine protein kinase PRR1): unspecified, large-scale survey PMID:23416056
- PRY1: unspecified, large-scale survey PMID:23416056
- PSE1: unspecified, large-scale survey PMID:23416056
- PSG1: unspecified, large-scale survey PMID:23416056
- PSY3 (Psy3p): null, systematic mutation set PMID:21179023
- PSY4: null, systematic mutation set PMID:21179023
- PTC1: null, systematic mutation set PMID:21179023
- PTK2: null, systematic mutation set PMID:21179023; unspecified, large-scale survey PMID:23416056
- PTP1: null, systematic mutation set PMID:21179023
- PTP2: null, systematic mutation set PMID:21179023
- PUF6: unspecified, large-scale survey PMID:23416056
- PUL4: unspecified, large-scale survey PMID:23416056
- RAD1: null, systematic mutation set PMID:21179023
- RAD17: null, systematic mutation set PMID:21179023
- RAD4: null, systematic mutation set PMID:21179023
- RAD52: unspecified, large-scale survey PMID:23416056; null, systematic mutation set PMID:23445507
- RAD57: null, systematic mutation set PMID:21179023
- RAD9: null, systematic mutation set PMID:21179023; unspecified, large-scale survey PMID:23416056
- RAM1: unspecified, large-scale survey PMID:23416056
- RAS1 (Ras family GTPase RAS1): null, systematic mutation set PMID:21179023
- RAS2: null, systematic mutation set PMID:21179023
- RAX1: unspecified, large-scale survey PMID:23416056
- RCI50: unspecified, large-scale survey PMID:23416056
- RDR1: null, systematic mutation set PMID:11943786
- RDS3: unspecified, large-scale survey PMID:23416056
- RER1: null, systematic mutation set PMID:21179023
- RET3 (coatomer subunit zeta): unspecified, large-scale survey PMID:23416056
- REV3: null, systematic mutation set PMID:21179023
- REV7: null, systematic mutation set PMID:21179023
- RFA2: unspecified, large-scale survey PMID:23416056
- RFC2: unspecified, large-scale survey PMID:23416056
- RGC1: unspecified, large-scale survey PMID:23416056
- RGM1: unspecified, large-scale survey PMID:23416056
- RIM1: null, systematic mutation set PMID:21179023
- RKM3: unspecified, large-scale survey PMID:23416056
- RLF2: null, systematic mutation set PMID:21179023
- RMD9: unspecified, large-scale survey PMID:23416056
- ROM1: unspecified, large-scale survey PMID:23416056
- RPA14: null, systematic mutation set PMID:21179023
- RPA190: unspecified, large-scale survey PMID:23416056
- RPA34: null, systematic mutation set PMID:21179023
- RPC19: unspecified, large-scale survey PMID:23416056
- RPC25: unspecified, large-scale survey PMID:23416056
- RPL15A: unspecified, large-scale survey PMID:23416056
- RPL15B: unspecified, large-scale survey PMID:23416056
- RPL24A: unspecified, large-scale survey PMID:23416056
- RPL28: unspecified, classical genetics PMID:6285288; unspecified, classical genetics PMID:19349972; unspecified, large-scale survey PMID:23416056
- RPL31B: unspecified, large-scale survey PMID:23416056
- RPL32: unspecified, large-scale survey PMID:23416056
- RPL42A: reduction of function, classical genetics, weak CYH resistance PMID:29566228; reduction of function, classical genetics, strong CYH resistance PMID:29566228; reduction of function, classical genetics, moderate CYH resistance PMID:29566228
- RPL8A: unspecified, large-scale survey PMID:23416056
- RPN11: unspecified, large-scale survey PMID:23416056
- RPN5: unspecified, large-scale survey PMID:23416056
- RPO41 (DNA-directed RNA polymerase): unspecified, large-scale survey PMID:23416056
- RPP0: unspecified, large-scale survey PMID:23416056
- RPS1B: unspecified, large-scale survey PMID:23416056
- RPS28B: unspecified, large-scale survey PMID:23416056
- RPT5: unspecified, large-scale survey PMID:23416056
- RPT6 (proteasome regulatory particle base subunit RPT6): unspecified, classical genetics PMID:9398670; unspecified, large-scale survey PMID:23416056
- RRM3: null, systematic mutation set PMID:21179023
- RRN3: unspecified, large-scale survey PMID:23416056
- RRP6: null, systematic mutation set PMID:21179023
- RRP8: null, systematic mutation set PMID:21179023
- RSA3: null, systematic mutation set PMID:21179023
- RSC2: unspecified, large-scale survey PMID:23416056
- RTG1: null, systematic mutation set PMID:21179023
- RTR1: null, systematic mutation set PMID:21179023
- RTR2: unspecified, large-scale survey PMID:23416056
- RTT109: null, systematic mutation set PMID:21179023
- RXT3: null, systematic mutation set PMID:21179023
- SAC1: unspecified, large-scale survey PMID:23416056
- SAK1: null, systematic mutation set PMID:21179023
- SAP155: null, systematic mutation set PMID:21179023; unspecified, large-scale survey PMID:23416056
- SAP185: null, systematic mutation set PMID:21179023
- SAS4: null, systematic mutation set PMID:21179023
- SAS5: unspecified, large-scale survey PMID:23416056
- SCD6: null, systematic mutation set PMID:21179023
- SCL1: unspecified, large-scale survey PMID:23416056
- SCO1: unspecified, large-scale survey PMID:23416056
- SCP1: unspecified, large-scale survey PMID:23416056
- SCS2: null, systematic mutation set PMID:21179023
- SCS7: null, systematic mutation set PMID:21179023; unspecified, large-scale survey PMID:23416056
- SCT1: unspecified, large-scale survey PMID:23416056
- SDD3: unspecified, large-scale survey PMID:23416056
- SDH1: unspecified, large-scale survey PMID:23416056
- SDH8: unspecified, large-scale survey PMID:23416056
- SEC11: unspecified, large-scale survey PMID:23416056
- SEC31 (Sec31p): unspecified, large-scale survey PMID:23416056
- SEC66 (Sec63 complex subunit SEC66): null, systematic mutation set PMID:21179023
- SEC9: unspecified, large-scale survey PMID:23416056
- SET2: null, systematic mutation set PMID:21179023; unspecified, large-scale survey PMID:23416056
- SET5: null, systematic mutation set PMID:21179023
- SFP1: unspecified, large-scale survey PMID:23416056
- SGF11: null, systematic mutation set PMID:21179023
- SGF29: null, systematic mutation set PMID:21179023
- SGS1: unspecified, large-scale survey PMID:23416056
- SHE4: null, systematic mutation set PMID:21179023
- SHQ1: unspecified, large-scale survey PMID:23416056
- SIL1: unspecified, large-scale survey PMID:23416056
- SIR2: null, systematic mutation set PMID:21179023
- SKI6: unspecified, large-scale survey PMID:23416056
- SKP2: unspecified, large-scale survey PMID:23416056
- SLA1: unspecified, large-scale survey PMID:23416056
- SLG1: null, systematic mutation set PMID:21179023
- SLS1 (Sls1p): unspecified, large-scale survey PMID:23416056
- SLX9: null, systematic mutation set PMID:21179023
- SLY41: null, systematic mutation set PMID:21179023
- SMF2: unspecified, large-scale survey PMID:23416056
- SMI1: null, systematic mutation set PMID:21179023
- SNA3: unspecified, large-scale survey PMID:23416056
- SNC1: unspecified, large-scale survey PMID:23416056
- SND3: null, systematic mutation set PMID:21179023
- SNM1: unspecified, large-scale survey PMID:23416056
- SNU13: unspecified, large-scale survey PMID:23416056
- SOV1: unspecified, large-scale survey PMID:23416056
- SPC2: null, systematic mutation set PMID:21179023
- SPH1: unspecified, large-scale survey PMID:23416056
- SPN1: unspecified, large-scale survey PMID:23416056
- SPO1: unspecified, large-scale survey PMID:23416056
- SPO11: unspecified, large-scale survey PMID:23416056
- SPO20: unspecified, large-scale survey PMID:23416056
- SPO71 (Spo71p): unspecified, large-scale survey PMID:23416056
- SPS2: unspecified, large-scale survey PMID:23416056
- SPT23: null, systematic mutation set PMID:21179023
- SRB6: unspecified, large-scale survey PMID:23416056
- SRC1 (Src1p): null, systematic mutation set PMID:21179023
- SRL2 (Srl2p): null, systematic mutation set PMID:21179023
- SRM1: unspecified, large-scale survey PMID:23416056
- SRP101: unspecified, large-scale survey PMID:23416056
- SRP40: null, systematic mutation set PMID:21179023
- SRS2: unspecified, large-scale survey PMID:23416056
- SSD1: null, systematic mutation set PMID:21179023
- SSF1: null, systematic mutation set PMID:21179023
- SSH1: null, systematic mutation set PMID:21179023; unspecified, large-scale survey PMID:23416056
- SSO1: unspecified, large-scale survey PMID:23416056
- SSS1: unspecified, large-scale survey PMID:23416056
- SSU72: unspecified, large-scale survey PMID:23416056
- STE24: null, systematic mutation set PMID:21179023
- STE50: null, systematic mutation set PMID:21179023
- SUB1: unspecified, large-scale survey PMID:23416056
- SUR1 (mannosylinositol phosphorylceramide synthase catalytic subunit SUR1): null, systematic mutation set PMID:21179023
- SWE1: null, systematic mutation set PMID:21179023
- SWI5 (DNA-binding transcription factor SWI5): null, systematic mutation set PMID:21179023
- SWT1: unspecified, large-scale survey PMID:23416056
- SYN8: unspecified, large-scale survey PMID:23416056
- TCB1 (tricalbin): unspecified, large-scale survey PMID:23416056
- TCB2: null, systematic mutation set PMID:21179023
- TCB3 (Tcb3p): null, systematic mutation set PMID:21179023
- TCO89: unspecified, large-scale survey PMID:23416056
- TDA9: null, systematic mutation set PMID:23445507
- TEN1: unspecified, large-scale survey PMID:23416056
- TES1: unspecified, large-scale survey PMID:23416056
- TFB1: unspecified, large-scale survey PMID:23416056
- TFC1 (transcription factor TFIIIC subunit TFC1): unspecified, large-scale survey PMID:23416056
- TFG2: unspecified, large-scale survey PMID:23416056
- TFS1: unspecified, large-scale survey PMID:23416056
- TGS1: null, systematic mutation set PMID:21179023
- THI21 (bifunctional hydroxymethylpyrimidine kinase/phosphomethylpyrimidine kinase): unspecified, large-scale survey PMID:23416056
- THP1: unspecified, large-scale survey PMID:23416056
- TIF1: null, systematic mutation set PMID:21179023
- TIF2 (translation initiation factor eIF4A): unspecified, large-scale survey PMID:23416056
- TIF3: unspecified, large-scale survey PMID:23416056
- TIF34: unspecified, large-scale survey PMID:23416056
- TIF6: unspecified, large-scale survey PMID:23416056
- TIM50: unspecified, large-scale survey PMID:23416056
- TLD1: overexpression, classical genetics PMID:34482605
- TMA10: unspecified, large-scale survey PMID:23416056
- TMA23: null, systematic mutation set PMID:21179023
- TMN2: unspecified, large-scale survey PMID:23416056
- TMN3: unspecified, large-scale survey PMID:23416056
- TOF1: null, systematic mutation set PMID:21179023
- TOF2: null, systematic mutation set PMID:21179023
- TOM20: unspecified, large-scale survey PMID:23416056
- TOS1: unspecified, large-scale survey PMID:23416056
- TOS6: unspecified, large-scale survey PMID:23416056
- TPK3: null, systematic mutation set PMID:21179023
- TPS1: null, systematic mutation set PMID:21179023
- TPT1: unspecified, large-scale survey PMID:23416056
- TRM7: null, systematic mutation set PMID:21179023
- TRP4: unspecified, large-scale survey PMID:23416056
- TRR2 (thioredoxin-disulfide reductase TRR2): unspecified, large-scale survey PMID:23416056
- TRS33: unspecified, large-scale survey PMID:23416056
- TRS85: null, systematic mutation set PMID:21179023
- TRX1: unspecified, large-scale survey PMID:23416056
- TRX3: unspecified, large-scale survey PMID:23416056
- TSA1: null, systematic mutation set PMID:21179023
- TSR2: null, systematic mutation set PMID:21179023
- TSR3: null, systematic mutation set PMID:21179023
- TSR4: unspecified, large-scale survey PMID:23416056
- TUP1: unspecified, large-scale survey PMID:23416056
- TVP15: unspecified, large-scale survey PMID:23416056
- TYW3: unspecified, large-scale survey PMID:23416056
- UBA3 (NEDD8-activating protein UBA3): null, systematic mutation set PMID:21179023
- UBC5: null, systematic mutation set PMID:21179023
- UBC8: null, systematic mutation set PMID:21179023
- UBP15: unspecified, large-scale survey PMID:23416056
- UBX7: null, systematic mutation set PMID:21179023
- UGP1: unspecified, large-scale survey PMID:23416056
- UME6: null, classical genetics PMID:35336175
- UPF3: unspecified, large-scale survey PMID:23416056
- URA4: unspecified, large-scale survey PMID:23416056
- UTP15: unspecified, large-scale survey PMID:23416056
- VAC8: null, systematic mutation set PMID:21179023
- VID30: null, systematic mutation set PMID:21179023
- VIK1: null, systematic mutation set PMID:21179023
- VIP1: null, systematic mutation set PMID:21179023
- VPS4: unspecified, large-scale survey PMID:23416056
- VPS53: null, systematic mutation set PMID:21179023
- VPS69: unspecified, large-scale survey PMID:23416056
- VPS75: null, systematic mutation set PMID:21179023
- VPS9: null, systematic mutation set PMID:21179023
- VRL1: unspecified, large-scale survey PMID:23416056
- XPT1: unspecified, large-scale survey PMID:23416056
- XRN1: null, systematic mutation set PMID:21179023
- YAL037W (uncharacterized protein): unspecified, large-scale survey PMID:23416056
- YAP1: overexpression, classical genetics PMID:8226890; gain of function, classical genetics PMID:10903515; overexpression, classical genetics PMID:8360174; 3 more
- YAR030C: unspecified, large-scale survey PMID:23416056
- YAT1: unspecified, large-scale survey PMID:23416056
- YBL012C: unspecified, large-scale survey PMID:23416056
- YBL055C: unspecified, large-scale survey PMID:23416056
- YBL100C: unspecified, large-scale survey PMID:23416056
- YBR116C: unspecified, large-scale survey PMID:23416056
- YBR144C: unspecified, large-scale survey PMID:23416056
- YBR224W: unspecified, large-scale survey PMID:23416056
- YCR001W (uncharacterized protein): unspecified, large-scale survey PMID:23416056
- YDL062W: unspecified, large-scale survey PMID:23416056
- YDL199C: unspecified, large-scale survey PMID:23416056
- YDR154C: unspecified, large-scale survey PMID:23416056
- YDR290W: unspecified, large-scale survey PMID:23416056
- YDR541C: unspecified, large-scale survey PMID:23416056
- YER181C: unspecified, large-scale survey PMID:23416056
- YER188W: unspecified, large-scale survey PMID:23416056
- YFL032W: unspecified, large-scale survey PMID:23416056
- YGL039W: unspecified, large-scale survey PMID:23416056
- YGL069C: unspecified, large-scale survey PMID:23416056
- YGL109W: unspecified, large-scale survey PMID:23416056
- YGL140C: unspecified, large-scale survey PMID:23416056
- YGR117C: unspecified, large-scale survey PMID:23416056
- YGR130C (uncharacterized protein): unspecified, large-scale survey PMID:23416056
- YGR273C: unspecified, large-scale survey PMID:23416056
- YHL017W: unspecified, large-scale survey PMID:23416056
- YHL041W: unspecified, large-scale survey PMID:23416056
- YHS7 (mRNP network protein YHS7): unspecified, large-scale survey PMID:23416056
- YIP1: unspecified, large-scale survey PMID:23416056
- YJL022W: unspecified, large-scale survey PMID:23416056
- YJL043W (uncharacterized protein): unspecified, large-scale survey PMID:23416056
- YJL064W: unspecified, large-scale survey PMID:23416056
- YJL135W: unspecified, large-scale survey PMID:23416056
- YJL195C: unspecified, large-scale survey PMID:23416056
- YJR018W: unspecified, large-scale survey PMID:23416056
- YJR087W: null, systematic mutation set PMID:21179023
- YKL066W: unspecified, large-scale survey PMID:23416056
- YKL118W: unspecified, large-scale survey PMID:23416056
- YKL169C: unspecified, large-scale survey PMID:23416056
- YKL222C: null, systematic mutation set PMID:11943786
- YLL054C: unspecified, large-scale survey PMID:23416056
- YLL056C: unspecified, large-scale survey PMID:23416056
- YLL059C: unspecified, large-scale survey PMID:23416056
- YLR122C: unspecified, large-scale survey PMID:23416056
- YLR152C: unspecified, large-scale survey PMID:23416056
- YLR184W: unspecified, large-scale survey PMID:23416056
- YLR225C: unspecified, large-scale survey PMID:23416056
- YLR235C: unspecified, large-scale survey PMID:23416056
- YLR252W: unspecified, large-scale survey PMID:23416056
- YLR257W (uncharacterized protein): unspecified, large-scale survey PMID:23416056
- YLR349W: unspecified, large-scale survey PMID:23416056
- YLR400W: unspecified, large-scale survey PMID:23416056
- YMD8: null, systematic mutation set PMID:21179023
- YML6 (mitochondrial 54S ribosomal protein uL4m YML6): unspecified, large-scale survey PMID:23416056
- YMR027W: unspecified, large-scale survey PMID:23416056
- YMR141C: unspecified, large-scale survey PMID:23416056
- YMR262W: unspecified, large-scale survey PMID:23416056
- YMR265C: unspecified, large-scale survey PMID:23416056
- YNL184C: unspecified, large-scale survey PMID:23416056
- YNL226W: unspecified, large-scale survey PMID:23416056
- YOL046C: unspecified, large-scale survey PMID:23416056
- YOR1: unspecified, large-scale survey PMID:23416056
- YOR200W: unspecified, large-scale survey PMID:23416056
- YOR248W: unspecified, large-scale survey PMID:23416056
- YOR283W: unspecified, large-scale survey PMID:23416056
- YOR309C: unspecified, large-scale survey PMID:23416056
- YOR325W: unspecified, large-scale survey PMID:23416056
- YOR366W: unspecified, large-scale survey PMID:23416056
- YOR376W: unspecified, large-scale survey PMID:23416056
- YPD1: unspecified, large-scale survey PMID:23416056
- YPI1: unspecified, large-scale survey PMID:23416056
- YPL080C: unspecified, large-scale survey PMID:23416056
- YPL102C: unspecified, large-scale survey PMID:23416056
- YPL251W: unspecified, large-scale survey PMID:23416056
- YPQ1: unspecified, large-scale survey PMID:23416056
- YPR177C: unspecified, large-scale survey PMID:23416056
- YPR195C: unspecified, systematic mutation set PMID:23416056
- YRR1: gain of function, classical genetics PMID:23545261
- YSP2: unspecified, large-scale survey PMID:23416056
- YVH1: unspecified, large-scale survey PMID:23416056
- ZNG1: unspecified, large-scale survey PMID:23416056
- ZPR1: unspecified, large-scale survey PMID:23416056
- ZTA1: unspecified, large-scale survey PMID:23416056

Phenotype: resistance to chemicals: increased (cycloheximide)
Parent terms: is a resistance to chemicals: increased
